Gene list: MP_ABNORMAL_ELONGATED_SPERMATID_MORPHOLOGY
Species: Mus musculus
Database: MSigDB 2026.2.Mm, Mammalian Phenotype Ontology
Description: any structural anomaly of spermatids with an elongated morphology that are transcriptionally inert when the acrosome is fully developed
Exact source: MP:0014631

Members (56):
Tasp1, Lztfl1, Ythdc2, Sox30, Tbpl1, Mov10l1, Rnf216, Sppl2c, Ssh2, Lipe, Sox8, Cadm1, Poc1b, Cnot7, Fbxo24, Adad2, 1700052I22Rik, Fshr, Katnal2, Ghr, Agpat1, Ccer1, Ppp1cc, Sgo2a, Gtf2a1,
Rfx2, Sec23ip, Terc, Mycbpap, Prdm9, Dnaja1, Drc7, Spdya, Rbmxl2, Lhb, Sbf1, Spag4, Katnal1, Cyp19a1, Kdm3a, Cib4, Dynlt2b, Hspbp1, Gmnc, Orai1, Kcng4, Zmym3, Agbl5, Hspa4, Brme1,
Ip6k1, Wfdc15a, Npepps, Cfap58, Ccdc159, H3f4
